inter-Golgi cisterna vesicle-mediated transport
Candida albicans SC5314, Gene Ontology annotations

The directed movement of substances from one Golgi cisterna to another, mediated by small transport vesicles.

Identifier: GO:0048219
Synonyms: inter-Golgi cisterna transport
Parent terms: is a intra-Golgi vesicle-mediated transport
Aspect: biological process
Evidence codes: IBA biological aspect of ancestor

Genes annotated directly (1):
- CAALFM_C701740CA (uncharacterized protein): involved in, IBA
